GO term: membrane (part 1 of 2)
Species: Bos taurus
Database: Gene Ontology annotations
Description: A lipid bilayer along with all the proteins and protein complexes embedded in it and attached to it.
Identifier: GO:0016020
Parent terms: is a cellular anatomical structure
Child terms with annotated genes: annulate lamellae (3); plasma membrane (4828); clathrin-coated pit (48); outer membrane (177); extrinsic component of membrane (94); organelle membrane (2759); phagophore assembly site membrane (15); nuclear outer membrane-endoplasmic reticulum membrane network (883); coated membrane (81); side of membrane (376); plasma membrane region (926); membrane protein complex (1035); membrane microdomain (182)
Aspect: cellular component
Further genes annotated only to more specific terms: 3285
Evidence codes: EXP inferred from experiment; IBA biological aspect of ancestor; IC inferred by curator; IDA direct assay; IEA electronic annotation; ISA sequence alignment; ISS sequence or structural similarity; NAS non-traceable author statement; TAS traceable author statement

Genes annotated directly (54):
- ABHD6 (abhydrolase domain containing 6, acylglycerol lipase): is active in, IBA | located in, ISS; IEA
- ADCY1 (adenylate cyclase 1): located in, EXP PMID:2022671; EXP PMID:2472670; IEA
- ANXA1 (annexin A1): located in, IDA PMID:8747329; IEA; ISS
- ANXA2 (annexin A2): located in, IDA PMID:8747329; IEA
- ANXA4 (annexin A4): located in, IDA PMID:8747329
- ANXA6 (annexin A6): located in, IDA PMID:21672540; TAS PMID:21672540
- AOC3 (amine oxidase copper containing 3): located in, ISS PMID:9653080
- BCL2 (BCL2 apoptosis regulator): located in, IDA PMID:16221993; IEA
- BLOC1S6 (biogenesis of lysosomal organelles complex 1 subunit 6): is active in, IEA | located in, ISS; IEA
- CYTB (cytochrome b): is active in, IBA | located in, IDA PMID:15312779; IEA
- DAG1 (dystroglycan 1): located in, IDA PMID:8798547; IEA
- DNAJC5 (DnaJ heat shock protein family (Hsp40) member C5): is active in, IBA | located in, IDA PMID:18596047; IEA
- DPYSL2 (dihydropyrimidinase like 2): colocalizes with, ISS | located in, IEA
- DSC1 (desmocollin 1): located in, TAS PMID:2277091; IEA
- ECE1 (endothelin converting enzyme 1): located in, IDA PMID:7805846
- EXT2 (exostosin glycosyltransferase 2): located in, NAS PMID:9756849; IEA
- FKBP1A (FKBP prolyl isomerase 1A): located in, ISA PMID:11341768
- FKBP1B (FKBP prolyl isomerase 1B): located in, ISA PMID:12508222
- GHR (growth hormone receptor): located in, IDA (part of mammary gland epithelial cell) PMID:16174355; IEA
- GNA11 (G protein subunit alpha 11): located in, ISS (part of retina; part of pineal body)
- GNAT1 (G protein subunit alpha transducin 1): located in, EXP PMID:23303210; EXP PMID:28655769; IEA
- GNB1 (G protein subunit beta 1): located in, IDA PMID:18403039
- GNG2 (G protein subunit gamma 2): located in, IDA PMID:18403039; IEA
- GRK1 (G protein-coupled receptor kinase 1): located in, EXP PMID:14561760; EXP PMID:1527025; IEA
- GRK2 (G protein-coupled receptor kinase 2): located in, IDA PMID:11259422; IC PMID:7761854; IEA
- GUCY2F (guanylate cyclase 2F, retinal): located in, EXP PMID:9175772; IEA
- JAG1 (jagged canonical Notch ligand 1): colocalizes with, IEA | located in, IEA
- KCNAB2 (potassium voltage-gated channel subfamily A regulatory beta subunit 2): located in, EXP PMID:11086297; IEA; ISS
- KCNMA1 (potassium calcium-activated channel subfamily M alpha 1): located in, IEA; ISA PMID:8973172
- NAPG (NSF attachment protein gamma): located in, EXP PMID:8455721; IEA
- NLRP3 (NLR family pyrin domain containing 3): is active in, ISS | located in, ISS
- NT5E (5'-nucleotidase ecto): located in, IDA PMID:8340354; IEA
- NUP153 (nucleoporin 153): part of, IEA
- PAF1 (PAF1 homolog, Paf1/RNA polymerase II complex component): part of, IEA
- PAFAH2 (platelet activating factor acetylhydrolase 2): located in, EXP PMID:8955149; EXP PMID:9405438; IEA
- PGRMC1 (progesterone receptor membrane component 1): is active in, IBA | located in, ISS
- PRCD (photoreceptor disc component): located in, EXP PMID:27509380; IEA
- PRPH2 (peripherin 2): located in, EXP PMID:2372552; IEA
- PTAFR (platelet activating factor receptor): located in, NAS PMID:11916258; IEA
- PTPRN (protein tyrosine phosphatase receptor type N): located in, EXP PMID:8641276; IEA
- RAB3A (RAB3A, member RAS oncogene family): located in, IDA PMID:2115118
- RAP1B (RAP1B, member of RAS oncogene family): located in, TAS PMID:2105724; TAS PMID:2123345; IEA
- RHO (rhodopsin): located in, EXP PMID:10926528; IDA PMID:11566136; IDA PMID:22198838; EXP PMID:23303210; 4 more
- RPE65 (retinoid isomerohydrolase RPE65): located in, IDA PMID:19892706
- RPSA (ribosomal protein SA): located in, IDA PMID:9588904
- SAG (S-antigen visual arrestin): located in, EXP PMID:8003967; ISS; IEA
- SELL (selectin L): located in, TAS PMID:15377614; IEA
- TMPRSS15 (transmembrane serine protease 15): is active in, IBA | located in, IDA PMID:6358222; TAS PMID:6358222; IEA
- UPK1A (uroplakin 1A): located in, IDA PMID:11256943; IEA
- UPK1B (uroplakin 1B): located in, IDA PMID:11256943; IEA
- UPK2 (uroplakin 2): located in, IDA PMID:11256943
- UPK3A (uroplakin 3A): located in, IDA PMID:11256943
- UPK3B (uroplakin 3B): is active in, IBA | located in, NAS PMID:12446744
- WIPI2 (WD repeat domain, phosphoinositide interacting 2): colocalizes with, IEA

Genes annotated directly: located in, IEA; ISS (58):
- ABHD16A (abhydrolase domain containing 16A, phospholipase)
- APP (amyloid beta precursor protein)
- ARRDC5 (arrestin domain containing 5)
- ATP6V0D1 (ATPase H+ transporting V0 subunit d1)
- ATP6V1D (ATPase H+ transporting V1 subunit D)
- BCAR3 (BCAR3 adaptor protein, NSP family member)
- C1GALT1 (core 1 synthase, glycoprotein-N-acetylgalactosamine 3-beta-galactosyltransferase 1)
- CD36 (CD36 molecule (CD36 blood group))
- CD53 (CD53 molecule)
- CD81 (CD81 molecule)
- CD9 (CD9 molecule)
- CDC50A (cell division cycle 50 P4-ATPase accessory subunit A)
- CDS2 (CDP-diacylglycerol synthase 2)
- CFTR (CF transmembrane conductance regulator)
- DGAT1 (diacylglycerol O-acyltransferase 1)
- EMC3 (ER membrane protein complex subunit 3)
- EMC6 (ER membrane protein complex subunit 6)
- ENTPD1 (ectonucleoside triphosphate diphosphohydrolase 1)
- F3 (coagulation factor III, tissue factor)
- FSHR (follicle stimulating hormone receptor)
- GNAI1 (G protein subunit alpha i1)
- KCNAB1 (potassium voltage-gated channel subfamily A regulatory beta subunit 1)
- KCNJ12 (potassium inwardly rectifying channel subfamily J member 12)
- KCNJ2 (potassium inwardly rectifying channel subfamily J member 2)
- KCNJ5 (potassium inwardly rectifying channel subfamily J member 5)
- KCNK1 (potassium two pore domain channel subfamily K member 1)
- KDELR2 (KDEL endoplasmic reticulum protein retention receptor 2)
- MBTPS2 (membrane bound transcription factor peptidase, site 2)
- MGST1 (microsomal glutathione S-transferase 1)
- MIA3 (MIA SH3 domain ER export factor 3)
- NCF1 (neutrophil cytosolic factor 1)
- NMI (N-myc and STAT interactor)
- NMT1 (N-myristoyltransferase 1)
- NSG2 (neuronal vesicle trafficking associated 2)
- OPRK1 (opioid receptor kappa 1)
- PDE6B (phosphodiesterase 6B)
- PICK1 (protein interacting with PRKCA 1)
- PLIN2 (perilipin 2)
- PSEN1 (presenilin 1)
- RAC1 (Rac family small GTPase 1)
- RHAG (Rh associated glycoprotein)
- RPH3A (rabphilin 3A)
- SLC1A5 (solute carrier family 1 member 5)
- SLC25A31 (solute carrier family 25 member 31)
- SLC25A4 (solute carrier family 25 member 4)
- SLC25A6 (solute carrier family 25 member 6)
- SLC26A11 (solute carrier family 26 member 11)
- SLC26A8 (solute carrier family 26 member 8)
- SLC2A3 (solute carrier family 2 member 3)
- SLC34A2 (solute carrier family 34 member 2)
- SLC39A12 (solute carrier family 39 member 12)
- SLC5A11 (solute carrier family 5 member 11)
- SLC6A15 (solute carrier family 6 member 15)
- SNCA (synuclein alpha)
- TGFBR1 (transforming growth factor beta receptor 1)
- THBD (thrombomodulin)
- TLR2 (toll like receptor 2)
- UMOD (uromodulin)

Genes annotated directly: located in, IEA (4287):
A0A3Q1LHS9, A0A3Q1LI44, A0A3Q1LKB8, A0A3Q1LKK6, A0A3Q1LNF5, A0A3Q1LPB4, A0A3Q1LPJ9, A0A3Q1LSF0, A0A3Q1LU72, A0A3Q1LUE9, A0A3Q1LUN8, A0A3Q1LWV8, A0A3Q1LXG6, A0A3Q1LY11, A0A3Q1LYS1, A0A3Q1M3R3, A0A3Q1M3Y5, A0A3Q1M403, A0A3Q1M4A5, A0A3Q1M728, A0A3Q1M8X6, A0A3Q1MA43, A0A3Q1MBI9, A0A3Q1MBJ2, A0A3Q1MBT2,
A0A3Q1MC31, A0A3Q1MD42, A0A3Q1MDG5, A0A3Q1MDN7, A0A3Q1ME66, A0A3Q1MFZ9, A0A3Q1MIH3, A0A3Q1MIN7, A0A3Q1MIT3, A0A3Q1MJG2, A0A3Q1MN65, A0A3Q1MN76, A0A3Q1MPW3, A0A3Q1MR62, A0A3Q1MS75, A0A3Q1MSA6, A0A3Q1MSC3, A0A3Q1MTY0, A0A3Q1MU51, A0A3Q1MV62, A0A3Q1N6T6, A0A3Q1N7A0, A0A3Q1N7Q7, A0A3Q1NAG4, A0A3Q1NCE9,
A0A3Q1NEE9, A0A3Q1NM14, A0AAA9RRH1, A0AAA9RUM1, A0AAA9RWB7, A0AAA9RWJ6, A0AAA9RXA1, A0AAA9RXL8, A0AAA9RXT2, A0AAA9RY16, A0AAA9RZ86, A0AAA9S291, A0AAA9S4R5, A0AAA9S609, A0AAA9S621, A0AAA9S9T4, A0AAA9SAI6, A0AAA9SBU1, A0AAA9SCJ5, A0AAA9SF07, A0AAA9SGM6, A0AAA9SGW7, A0AAA9SJV2, A0AAA9SKU8, A0AAA9SNT8,
A0AAA9SQ86, A0AAA9SSJ5, A0AAA9SVX9, A0AAA9SXU0, A0AAA9SXY9, A0AAA9T087, A0AAA9T1H1, A0AAA9T1Q4, A0AAA9T2J4, A0AAA9T323, A0AAA9T3F0, A0AAA9T5B9, A0AAA9T8B8, A0AAA9T9L6, A0AAA9TA81, A0AAA9TDV9, A0AAA9TEL7, A0AAA9THQ3, A0AAA9TJD5, A0AAA9TJH7, A0AAA9TQU2, A0AAA9TS10, A0AAA9TUD4, A0AAA9TVX6, A0AAA9TWN4,
A0AAA9TZ11, A0AAA9TZG1, A0AAA9U0R7, A0AAF6YHR7, A0AAF6YN83, A0ABI0NK42, A0ABI0NKX0, A0ABI0NKZ3, A0ABI0NL18, A0ABI0NMB5, A0ABI0NMN6, A0ABI0NMX6, A0ABI0NN38, A0ABI0NP73, A0ABI0NPD7, A0ABI0NQF6, A0ABI0NR55, A0ABI0NRH1, A0ABI0NRX9, A0ABI0NS86, A0ABI0NSB2, A0ABI0NSD9, A0ABI0NSL7, A0ABI0NT12, A0ABI0NTC0,
A0ABI0NUD1, A0ABI0NV26, A0ABI0NW30, A0ABI0NW96, A0ABI0NX41, A0ABI0NXY6, A0ABI0NZT2, A0ABI0P000, A0ABI0P0L7, A0ABI0P0R9, A0ABI0P114, A0ABI0P194, A0ABI0P321, A0ABI0P3R4, A0ABZ3NNR0, A0ACM8Q9A2, A4GNT, AADAC, AADACL3, ABCA1, ABCA10, ABCA12, ABCA13, ABCA14, ABCA16,
ABCA2, ABCA3, ABCA4, ABCA5, ABCA6, ABCA7, ABCA9, ABCB1, ABCB10, ABCB11, ABCB4, ABCB5, ABCB6, ABCB7, ABCC1, ABCC10, ABCC11, ABCC13, ABCC2, ABCC3, ABCC4, ABCC5, ABCC6, ABCC8, ABCC9,
ABCD1, ABCD2, ABCD3, ABCD4, ABCG1, ABCG2, ABCG4, ABCG5, ABCG8, ABHD1, ABHD14A, ABHD3, ABI1, ABI2, ABO, ABTB3, ACE, ACE2, ACE3, ACER1, ACER2, ACER3, ACHE, ACKR1, ACKR2,
ACKR3, ACKR4, ACKR5, ACVR1, ACVR1B, ACVR1C, ACVR2A, ACVR2B, ACVRL1, ADA, ADAM12, ADAM17, ADAM18, ADAM19, ADAM1C, ADAM2, ADAM20, ADAM21, ADAM28, ADAM32, ADAM33, ADAM3A, ADAM7, ADAM8, ADAM9,
ADCY5, ADCY6, ADCY7, ADCY8, ADCY9, ADCYAP1R1, ADD3, ADGRA1, ADGRA2, ADGRA3, ADGRB1, ADGRB2, ADGRB3, ADGRD1, ADGRD2, ADGRE1, ADGRE3, ADGRE4, ADGRE5, ADGRF1, ADGRF2, ADGRF3, ADGRF4, ADGRF5, ADGRG1,
ADGRG2, ADGRG3, ADGRG5, ADGRG6, ADGRG7, ADGRL1, ADGRL2, ADGRL3, ADGRL4, ADGRV1, ADIPOR1, ADIPOR2, ADORA1, ADORA2A, ADORA2B, ADORA3, ADRA1A, ADRA1B, ADRA1D, ADRA2A, ADRA2B, ADRA2C, ADRB1, ADRB2, ADRB3,
ADTRP, AFG3L1, AFG3L2, AGK, AGPAT1, AGPAT2, AGTR1, AGTR2, AGTRAP, AIG1, AIP, AJAP1, AKAP10, AKAP12, AKAP5, AKAP6, ALG10, ALG2, ALK, ALOX12, ALOX15B, ALOX5AP, AMACR, AMHR2, AMN,
ANK1, ANK2, ANK3, ANKFY1, ANKH, ANKRD46, ANO1, ANO10, ANO2, ANO3, ANO5, ANO6, ANO8, ANO9, ANTXR1, ANTXR2, AP1G1, AP1G2, AP2A2, AP2B1, AP2M1, AP2S1, APCDD1L, APH1A, APH1B,
APLNR, APLP1, APLP2, APMAP, APPBP2, APPL2, AQP1, AQP10, AQP11, AQP12, AQP2, AQP3, AQP4, AQP5, AQP7, AQP8, AQP9, AREG, ARF6, ARFGEF1, ARFGEF2, ARFGEF3, ARFRP1, ARHGAP1, ARHGAP15,
ARHGAP17, ARHGAP27, ARHGAP8, ARHGEF1, ARHGEF11, ARHGEF12, ARL6, ARL6IP1, ARMC5, ARMH3, ART1, ARV1, ASAH2, ASAP1, ASAP2, ASIC1, ASIC2, ASIC3, ASIC4, ASIC5, ASPH, ASPHD1, ASPHD2, ASPRV1, ASTN2,
ATAD1, ATF2, ATF6, ATP10A, ATP10B, ATP10D, ATP11A, ATP11B, ATP11C, ATP12A, ATP13A1, ATP13A2, ATP13A3, ATP13A4, ATP13A5, ATP1A1, ATP1A2, ATP1A3, ATP1A4, ATP1B1, ATP2A2, ATP2B1, ATP2B2, ATP2B4, ATP2C1,
ATP2C2, ATP4A, ATP4B, ATP5F1A, ATP5ME, ATP5PO, ATP6AP1L, ATP6AP2, ATP6V0A1, ATP6V0A4, ATP6V0D2, ATP6V0E1, ATP6V0E2, ATP6V1C1, ATP6V1H, ATP7A, ATP7B, ATP8A1, ATP8A2, ATP8B1, ATP8B2, ATP8B3, ATP8B4, ATP9A, ATP9B,
ATRNL1, AVEN, AVPR1A, AVPR1B, AVPR2, AZIN2, B3GALNT2, B3GALT1, B3GALT2, B3GALT4, B3GALT5, B3GALT6, B3GALT9, B3GAT1, B3GAT2, B3GAT3, B3GLCT, B3GNT2, B3GNT3, B3GNT4, B3GNT5, B3GNT6, B3GNT7, B3GNT8, B3GNT9,
B9D1, BACE1, BACE2, BAG6, BAIAP2, BBS2, BBS4, BCAP29, BCAP31, BCL2L1, BCL2L11, BDKRB2, BEGAIN, BEST3, BEST4, BET1, BICD1, BIN1, BIRC6, BLCAP, BMPR1A, BMPR1B, BMPR2, BNIP3, BNIP3L,
BOC, BoLA, BOLA-DMA, BOLA-DMB, BOLA-DOA, BOLA-DOB, BOLA-DQA2, BOLA-DQB, BOLA-DQB1, BOLA-DRA, BOLA-DRB2, BOLA-DRB3, BOLA-DYA, BOLA-DYB, BOSTAUV1R414, BOSTAUV1R416, BOSTAUV1R418, BRS3, BST1, BTN1A1, BTNL2, C15H11orf87, C19H17orf78, C1GALT1C1, C1QBP,
C3AR1, C3H1orf185, C5AR1, C5AR2, C8G, CACFD1, CACHD1, CACNA1A, CACNA1B, CACNA1C, CACNA1D, CACNA1E, CACNA1F, CACNA1G, CACNA1I, CACNA1S, CACNA2D1, CACNA2D2, CACNA2D3, CACNA2D4, CACNG1, CACNG2, CACNG3, CACNG4, CACNG5,
CACNG6, CACNG7, CACNG8, CADM4, CALCR, CALCRL, CALHM1, CALHM3, CALHM5, CALHM6, CALM2, CALY, CAPZB, CASR, CATSPER1, CATSPER2, CATSPER3, CATSPER4, CAV2, CAV3, CCDC107, CCDC149, CCDC167, CCDC188, CCDC88A,
CCDC88B, CCKAR, CCKBR, CCNB2, CCNYL1, CCR1, CCR10, CCR2, CCR3, CCR4, CCR5, CCR6, CCR7, CCR8, CCR9, CCRL2, CD151, CD163, CD163L1, CD164L2, CD2, CD200, CD207, CD244, CD247,
CD248, CD276, CD28, CD300A, CD300E, CD300H, CD300LB, CD302, CD320, CD33, CD34, CD37, CD38, CD3D, CD3E, CD3G, CD4, CD40, CD40LG, CD44, CD46, CD48, CD5, CD55, CD58,
CD5L, CD6, CD63, CD68, CD7, CD70, CD74, CD79A, CD79B, CD82, CD84, CD93, CD96, CD99, CDC42EP2, CDC50B, CDC50C, CDH1, CDH10, CDH11, CDH12, CDH13, CDH15, CDH16, CDH17,
CDH18, CDH2, CDH20, CDH22, CDH23, CDH24, CDH26, CDH3, CDH4, CDH5, CDH6, CDH7, CDH8, CDH9, CDHR1, CDHR2, CDHR3, CDHR4, CDHR5, CDIPT, CDKAL1, CDS1, CELSR1, CELSR2, CELSR3,
CEPT1, CERS1, CERS2, CERS3, CERS4, CERS5, CERS6, CFI, CHADL, CHIC1, CHL1, CHMP3, CHN2, CHPT1, CHRM1, CHRM2, CHRM3, CHRM4, CHRM5, CHRNA1, CHRNA10, CHRNA2, CHRNA3, CHRNA4, CHRNA5,
CHRNA6, CHRNA7, CHRNA9, CHRNB1, CHRNB2, CHRNB3, CHRNB4, CHRND, CHRNE, CHRNG, CHST10, CHST11, CHST12, CHST13, CHST8, CHST9, CIB2, CIB3, CIST1, CLCA1, CLCN1, CLCN2, CLCN3, CLCN4, CLCN5,
CLCN6, CLCN7, CLCNK, CLDN1, CLDN10, CLDN11, CLDN14, CLDN15, CLDN16, CLDN17, CLDN18, CLDN19, CLDN2, CLDN20, CLDN23, CLDN25, CLDN3, CLDN34, CLDN4, CLDN5, CLDN6, CLDN7, CLDN8, CLDN9, CLDND1,
CLDND2, CLEC1A, CLEC1B, CLEC2L, CLEC7A, CLEC9A, CLIC5, CLIC6, CLINT1, CLMN, CLMP, CLN3, CLN8, CLRN2, CLSTN1, CLSTN2, CLSTN3, CLTA, CLTB, CLTC, CMKLR1, CMKLR2, CMTM2, CMTM3, CMTM4,
CMTM5, CMTM6, CMTM7, CMTM8, CNGA1, CNGA2, CNGA3, CNGA4, CNGB1, CNGB3, CNIH3, CNIH4, CNKSR2, CNKSR3, CNNM1, CNNM2, CNNM3, CNNM4, CNP, CNPPD1, CNR1, CNR2, CNTFR, CNTNAP1, CNTNAP3,
CNTNAP4, CNTNAP5, COBL, COBLL1, COG2, COG3, COL17A1, COL6A2, COLEC12, COQ2, CORIN, CORO7, COX1, COX10, COX15, COX2, COX3, COX6B1, COX6C, COX7B, COX7B2, CPE, CPLX3, CPOX, CRB2,
CRBN, CREB3L1, CRELD1, CRHR1, CRHR2, CRIM1, CRK, CRLF2, CRLS1, CSF1, CSF1R, CSF2RA, CSF2RB, CSF3R, CSMD1, CSMD2, CTLA4, CTSS, CTXN2, CTXND1, CTXND2, CUBN, CUTA, CWH43, CX3CR1,
CXCL16, CXCR1, CXCR2, CXCR3, CXCR4, CXCR5, CXCR6, CXHXorf66, CYB561D1, CYB5B, CYB5R1, CYB5R2, CYBB, CYBRD1, CYC1, CYP19A1, CYP20A1, CYP26C1, CYP2D43, CYP2D6, CYP4X1, CYSLTR1, CYSLTR2, CYSTM1, CYYR1,
DAD1, DAPP1, DCBLD1, DCBLD2, DCC, DCHS1, DCST1, DCST2, DCSTAMP, DCXR, DDOST, DDR1, DDR2, DEGS1, DEGS2, DENND5A, DENND5B, DERL1, DGKG, DHCR7, DHODH, DHRS3, DIRAS1, DIRAS2, DIRAS3,
DISP1, DISP3, DLC1, DLG4, DLK2, DLL1, DLL3, DLL4, DMBT1, DMTN, DNAJA1, DNAJA2, DNAJA4, DNAJC25, DNAJC5B, DNAJC5G, DNM1, DNM2, DNM3, DOC2A, DOC2B, DOC2G, DOCK1, DOCK2, DOCK4,
DOCK5, DPEP2, DPEP3, DPM1, DPP10, DPP6, DPY19L1, DPY19L2, DPY19L3, DPY19L4, DRD1, DRD2, DRD3, DRD4, DRD5, DSB, DSC2, DSC3, DSE, DSEL, DSG1, DSG2, DSG3, DSG4, DUOXA1,
DUOXA2, DYNLL1, DYSF, E1B7M3, E1B813, E1B863, E1B8W6, E1BAV7, E1BBK7, E1BCD7, E1BDL0, E1BE23, E1BEP1, E1BHC0, E1BHK4, E1BI37, E1BL28, EBAG9, EBI3, EBP, EBPL, EDA, EDA2R, EDAR, EDEM1,
EDEM2, EDEM3, EDNRA, EDNRB, EFNA1, EFNA3, EFNA4, EFNA5, EFNB1, EFNB2, EFNB3, EGFL6, EGFR, EI24, EIF2B1, ELFN1, ELFN2, ELMO1, ELOVL2, ELOVL3, ELOVL4, ELOVL5, ELOVL6, ELOVL7, EMC1,
EMP1, EMP2, EMP3, ENPP5, ENTPD2, ENTPD3, ENTREP1, ENTREP2, ENTREP3, EPB42, EPCAM, EPGN, EPHA1, EPHA10, EPHA2, EPHA3, EPHA4, EPHA5, EPHA6, EPHA7, EPHA8, EPHB1, EPHB2, EPHB3, EPHB4,
EPHB6, EPHX3, EPOR, EPRS1, EPS15L1, ERAS, ERBB2, ERBB3, ERBB4, ERG28, ERLN, EVA1A, EVA1C, EVI2A, EXOC3, EXT1, EXTL1, EXTL2, EXTL3, F1MCQ2, F1MDY8, F1MEC4, F1MG33, F1MGD9, F1MGN3,
F1MGU6, F1MHU6, F1MIL7, F1MIP2, F1MKZ6, F1MNY9, F1MSY8, F1MT34, F1MVC6, F1MY67, F1N263, F1N7L2, F1N7P3, F2R, F2RL1, F2RL2, F2RL3, F6QK68, FA2H, FAABTP, FABP6, FAIM2, FAM151A, FAM162B, FAM163A,
FAM163B, FAM171A1, FAM171A2, FAM171B, FAM174A, FAM174B, FAM174C, FAM187A, FAM187B, FAM205A, FAM234A, FAM234B, FAM241A, FAM241B, FAS, FASLG, FAT1, FAT2, FAT3, FAT4, FATE1, FCAMR, FCER1G, FCMR, FDFT1,
FER1L5, FER1L6, FFAR2, FFAR3, FFAR4, FGFR1, FGFR2, FGFR3, FGFR4, FGFRL1, FIBCD1, FIBP, FKBP10, FKBP11, FKBP15, FKTN, FLOT1, FLOT2, FLT1, FLT3, FLT3LG, FLT4, FMO2, FNDC3B, FNDC4,
FOXO3, FRAS1, FREM1, FREM2, FRMD3, FRS2, FUT1, FUT2, FUT2B, FUT4, FUT6, FUT7, FUT8, FUT9, FXYD1, FXYD2, FXYD3, FXYD4, FXYD5, FXYD6, FXYD7, FZD1, FZD10, FZD2, FZD3,
FZD4, FZD5, FZD6, FZD7, FZD8, FZD9, G1K1P6, G3MYK6, G3MZB9, G3MZE0, G3N012, G3N168, G3N2D7, G3N2K2, G3N3C5, G3X756, G3X7I5, G3X7K3, G3X7N3, G5E5G7, G5E5V1, G5E604, G5E622, G5E666, G5E6B5,
G5E6C5, G5E6E0, G5E6G0, GAA, GABBR1, GABBR2, GABRA1, GABRA2, GABRA3, GABRA4, GABRA5, GABRA6, GABRB1, GABRB2, GABRB3, GABRD, GABRE, GABRG1, GABRG2, GABRG3, GABRP, GABRQ, GABRR2, GABRR3, GAL3ST1,
GAL3ST2, GAL3ST3, GAL3ST4, GALR1, GALR2, GALR3, GAPT, GAPVD1, GAS1, GBA2, GBF1, GBGT1, GCA, GCGR, GCNT1, GCNT2, GCNT3, GCNT4, GCNT7, GDI2, GDPD2, GDPD3, GDPD4, GGA1, GGA2,
GGA3, GGT1, GGT5, GGTA1, GHRHR, GHSR, GIPC1, GIPR, GJA1, GLG1, GLI2, GLIPR1, GLP1R, GLP2R, GLRA1, GLRA3, GLRA4, GLRB, GLT6D1, GLT6D2, GLT8D2, GLYCAM1, GNA12, GNA13, GNAI2,
GNAS, GNG11, GNG12, GNG14, GNG3, GNG4, GNG5, GNG7, GNG8, GNGT1, GNGT2, GNRHR, GOLGA5, GOLM1, GOLM2, GOSR1, GOSR2, GP1BA, GP2, GP5, GP9, GPA33, GPAA1, GPBAR1, GPER1,
GPHR, GPM6A, GPM6B, GPNMB, GPR101, GPR119, GPR12, GPR132, GPR139, GPR141, GPR143, GPR146, GPR15, GPR151, GPR152, GPR153, GPR155, GPR156, GPR157, GPR158, GPR160, GPR161, GPR162, GPR17, GPR171,
GPR173, GPR174, GPR176, GPR179, GPR18, GPR180, GPR183, GPR19, GPR20, GPR21, GPR22, GPR25, GPR26, GPR27, GPR3, GPR31, GPR33, GPR34, GPR35, GPR37, GPR37L1, GPR39, GPR4, GPR50, GPR52,
GPR55, GPR6, GPR61, GPR62, GPR63, GPR65, GPR68, GPR75, GPR79, GPR82, GPR83, GPR84, GPR85, GPR87, GPR88, GPRC5A, GPRC5B, GPRC5C, GPRC5D, GPRC6A, GRAMD1A, GRAMD1B, GRAMD1C, GRB2, GREB1,
GREB1L, GRIA1, GRIA2, GRIA3, GRIA4, GRID1, GRID2, GRIK1, GRIK3, GRIK4, GRIK5, GRIN1, GRIN2A, GRIN2B, GRIN2C, GRIN2D, GRIN3A, GRIN3B, GRINA, GRK7, GRM1, GRM2, GRM3, GRM4, GRM5,
GRM6, GRM7, GRM8, GRN, GRPR, GSG1L2, GUCA1A, GULO, GXYLT1, GXYLT2, GYPA, HACD1, HACD2, HACD4, HAS1, HAS3, HAVCR2, HCK, HCN1, HCN2, HCN3, HCN4, HCRTR1, HCRTR2, HCST,
HEPHL1, HERPUD1, HERPUD2, HEXA, HHIPL1, HM13, HMGCLL1, HPCAL1, HPN, HPS4, HPSE, HPSE2, HRAS, HRH1, HRH2, HRH3, HRH4, HRK, HS2ST1, HS6ST1, HS6ST2, HS6ST3, HSD17B8, HTR1A, HTR1B,
HTR1D, HTR1E, HTR1F, HTR2A, HTR2B, HTR3A, HTR3B, HTR3C, HTR4, HTR5A, HTR5B, HTR6, HTR7, HTRA2, HVCN1, IBTK, ICAM1, ICAM3, ICAM5, ICMT, IFI27, IFI27L2, IFI35, IFI47, IFI6,
IFITM10, IFITM2, IFITM5, IFNAR2, IFNGR1, IFNGR2, IFNLR1, IGDCC3, IGF1R, IGF2R, IGSF3, IL10RB, IL11RA, IL12B, IL12RB1, IL12RB2, IL13RA1, IL13RA2, IL17RD, IL18R1, IL1R1, IL1R2, IL1RAP, IL1RAPL2, IL20RA,
IL21R, IL22RA2, IL27RA, IL2RA, IL2RB, IL2RG, IL36R, IL3RA, IL4R, IL5RA, IL6R, IL6ST, IL7R, IL9R, IMMP1L, IMMP2L, INPP5B, INPP5K, INPPL1, INSR, INSRR, IRAG1, IRAG2, IRAK1, IRGC,
ISG12(B), ITCH, ITGA1, ITGA10, ITGA11, ITGA2, ITGA4, ITGA6, ITGA7, ITGA8, ITGA9, ITGAD, ITGAE, ITGAM, ITGAV, ITGB4, ITM2B, ITPR1, ITPR2, ITPR3, ITPRIPL2, IZUMO1, JAG2, JAK1, JAK2,
JAK3, JAKMIP1, JAML, JKAMP, JPH1, JPH2, JPH3, JPH4, JTB, JUP, KCNA1, KCNA3, KCNAB3, KCNB1, KCNC1, KCNC2, KCNC3, KCNC4, KCND1, KCND2, KCND3, KCNE1, KCNE2, KCNE3, KCNE4,
KCNE5, KCNF1, KCNG2, KCNH1, KCNH2, KCNH3, KCNH4, KCNH5, KCNH6, KCNH7, KCNH8, KCNJ1, KCNJ10, KCNJ11, KCNJ13, KCNJ14, KCNJ15, KCNJ16, KCNJ3, KCNJ4, KCNJ6, KCNJ8, KCNJ9, KCNK10, KCNK12,
KCNK13, KCNK15, KCNK16, KCNK17, KCNK18, KCNK2, KCNK3, KCNK4, KCNK5, KCNK6, KCNK7, KCNK9, KCNMB1, KCNMB2, KCNMB3, KCNMB4, KCNN1, KCNN2, KCNN3, KCNN4, KCNQ1, KCNQ2, KCNQ3, KCNQ4, KCNQ5,
KCNS3, KCNT1, KCNT2, KCNU1, KDELR1, KDELR3, KDR, KEL, KIAA2013, KIDINS220, KIRREL1, KISS1R, KITLG, KLRB1, KLRC1, KLRD1, KLRF1, KLRF2, KLRG1, KLRG2, KRAS, KREMEN1, KREMEN2, KRT1, KRTCAP3,
KSR2, LAMA1, LAMP1, LAMP2, LAMP3, LAMP5, LAPTM4A, LAPTM4B, LAPTM5, LAT, LAX1, LAYN, LBR, LDLRAD1, LDLRAD3, LEMD3, LEPR, LEPROTL1, LFNG, LGALS3BP, LGR4, LGR5, LGR6, LHCGR, LHFPL3,
LHFPL5, LHFPL6, LIFR, LIM2, LIMK1, LIN7A, LINGO2, LINGO3, LINGO4, LLGL1, LMAN1, LMAN1L, LMAN2, LMAN2L, LMLN, LMTK1, LMTK2, LMTK3, LOC100138004, LOC100138908, LOC100140261, LOC100271685, LOC100295951, LOC100296421, LOC100296627,
LOC100297709, LOC100298453, LOC100298937, LOC100299045, LOC100299180, LOC100300051, LOC100300059, LOC100300478, LOC100335467, LOC100336507, LOC100336795, LOC100336900, LOC100337044, LOC100337076, LOC100337081, LOC100337390, LOC100847151, LOC100847574, LOC100848138, LOC100848282, LOC100848331, LOC100848575, LOC100848700, LOC100848799, LOC100848815,
LOC100850100, LOC101902435, LOC101904063, LOC101904627, LOC101905403, LOC101905453, LOC101905465, LOC101905757, LOC101905992, LOC101906178, LOC101906200, LOC101906218, LOC101906312, LOC101906567, LOC101907335, LOC101907622, LOC101908107, LOC101910148, LOC104968422, LOC104968964, LOC104972581, LOC104972622, LOC107131225, LOC107131239, LOC107131247,
LOC107131271, LOC107131273, LOC107131749, LOC107133172, LOC112441484, LOC112441535, LOC112441543, LOC112441549, LOC112442047, LOC112442048, LOC112442198, LOC112442216, LOC112442239, LOC112442293, LOC112442378, LOC112442379, LOC112442412, LOC112443512, LOC112444630, LOC112444752, LOC112444847, LOC112445512, LOC112445787, LOC112445824, LOC112447767,
LOC112447830, LOC132342092, LOC132342095, LOC132342101, LOC132342106, LOC132342121, LOC132344161, LOC132345191, LOC132345653, LOC282685, LOC504295, LOC504861, LOC506670, LOC507247, LOC508153, LOC508441, LOC509184, LOC509830, LOC509854, LOC509911, LOC510798, LOC510904, LOC511136, LOC512440, LOC512464,
LOC512617, LOC512672, LOC513869, LOC513941, LOC514011, LOC514257, LOC514552, LOC515333, LOC515755, LOC516101, LOC516736, LOC516849, LOC518224, LOC518422, LOC518526, LOC518612, LOC518911, LOC519202, LOC519208, LOC520016, LOC521350, LOC521568, LOC522763, LOC522784, LOC523126,
LOC523130, LOC524642, LOC525484, LOC525820, LOC526149, LOC526163, LOC526757, LOC526989, LOC527385, LOC528332, LOC528412, LOC529036, LOC529196, LOC529792, LOC530472, LOC530553, LOC530689, LOC531152, LOC534578, LOC536660, LOC538674, LOC538810, LOC539323, LOC539818, LOC540544,
LOC540841, LOC613867, LOC614923, LOC615130, LOC615258, LOC615303, LOC615640, LOC615853, LOC615902, LOC616094, LOC616319, LOC616658, LOC616722, LOC617141, LOC617833, LOC618071, LOC618268, LOC618463, LOC618565, LOC618633, LOC618664, LOC618733, LOC777594, LOC781197, LOC781494,
LOC781988, LOC783508, LOC785080, LOC785236, LOC785858, LOC785907, LOC785933, LOC785982, LOC786065, LOC786095, LOC786489, LOC786512, LOC786553, LOC786996, LOC787102, LOC787904, LOC789148, LOC789275, LOC789418, LOC789748, LOXL2, LOXL3, LOXL4, LPAR1, LPAR2,
LPAR3, LPAR4, LPAR5, LPAR6, LPCAT1, LPCAT2, LPCAT4, LRFN1, LRFN2, LRFN4, LRFN5, LRIG2, LRP1, LRP10, LRP11, LRP12, LRP2, LRP3, LRP5, LRRC1, LRRC19, LRRC26, LRRC3, LRRC3B, LRRC4,
LRRC4B, LRRC4C, LRRC8C, LRRC8D, LRRN1, LRRN3, LRRN4CL, LRSAM1, LRTM1, LRTM2, LSM4, LSMEM1, LTA, LTB, LTB4R, LTB4R2, LTC4S, LVRN, LY6G6E, LY75, LY9, LYN, LYNX1, LYPD3, LYVE1,
MADCAM1, MAGI1, MAL, MAL2, MALL, MALRD1, MAMDC2, MAMDC4, MAN1A1, MAN1A2, MAN1C1, MANBAL, MANSC4, MAP1LC3A, MAP1LC3B, MAP3K12, MAP3K13, MAPK8IP1, MARCHF6, MARCKS, MARCO, MARK2, MARVELD1, MARVELD2, MARVELD3,
MAS1, MAST1, MC1R, MC2R, MC3R, MC4R, MC5R, MCAM, MCHR1, MCHR2, MCOLN1, MCTP1, MCTP2, MCU, MCUB, MDGA1, MDGA2, MDH2, MED28, MEGF8, MEGF9, MEP1A, MEP1B, MET, METTL25B,
MFN1, MFN2, MFNG, MFSD11, MFSD12, MFSD2A, MFSD2B, MFSD6, MFSD6L, MFSD8, MGAM, MGAT2, MGAT3, MGAT4D, MGAT5, MGC133647, MGC138914, MGC139164, MGLL, MGST2, MGST3, MIP, MISO1, MITD1, MKS1,
MLC1, MLNR, MMD, MMD2, MME, MMEL1, MMP14, MMP15, MMP16, MMP2, MMP23, MMP24, MOG, MOSPD3, MPDU1, MPIG6B, MPL, MPP1, MPP2, MPV17, MPV17L, MPV17L2, MPZ, MPZL1, MPZL2,
MPZL3, MRAS, MRC2, MRGPRF, MRGPRX, MS4A1, MS4A10, MS4A13, MS4A14, MS4A15, MS4A18, MS4A2, MS4A3, MS4A5, MS4A7, MS4A8, MSMO1, MSR1, MST1R, MT-CO1, MT-CO3, MT-ND1, MTCH1, MTCL1, MTCL2,
MTCL3, MTMR3, MTMR4, MTNR1A, MTNR1B, MTOR, MUC4, MUSK, MXRA8, MYADM, MYADML2, MYH7B, MYMK, MYO5A, MYO9A, MYOF, MYRFL, NAAA, NAALAD2, NAALADL2, NALCN, NALF2, NAPA, NAPB, NAT14,
NBEA, NCAM1, NCAM2, NCLN, NCSTN, ND1, NDFIP2, NDRG4, NDUFA12, NDUFAF2, NDUFS1, NDUFS8, NECAP1, NECAP2, NECTIN2, NEDD4, NEO1, NETO1, NETO2, NFAM1, NGEF, NHERF4, NIBAN2, NINJ2, NIPAL1,
NIPSNAP1, NKAIN1, NKAIN3, NKG2C, NKG7, NLGN1, NLGN2, NLGN3, NMBR, NMUR1, NMUR2, NNT, NOL3, NOTCH1, NOTCH2, NOTCH3, NOTCH4, NOX1, NOX3, NOX4, NOX5, NPBWR1, NPBWR2, NPC1, NPC1L1,
NPDC1, NPEPPS, NPFFR1, NPFFR2, NPHS2, NPNT, NPR1, NPR2, NPR3, NPSR1, NPY1R, NPY2R, NPY4R, NPY5R, NR0B1, NR3C1, NRADD, NRAS, NRN1L, NRP1, NRP2, NSG1, NTRK1, NTRK2, NTRK3
